Organism: Homo sapiens
Source: TFLink, small- and large-scale evidence (part 3 of 3)

Targets, continued:
KCNK5, C1orf159, ZNF343, FAM53C, CCNP, DUSP14, RTKN2, NEK10, SAMD15, ARHGEF11, WDR24, POFUT1, CHAC2, LSM4, KDM3B, SLC38A7, PEX13, GPR35, DHRS11, SLCO2B1, KCTD10, HPS4, HYI, SUB1, MEA1,
SERTAD1, HPS5, EXD1, SETDB1, ZNF267, SAR1B, AKAP11, MBNL2, NCBP2AS2, HMGXB4, STRA8, NDUFB1, RTF2, DYNLL1, SKIL, WDR87, DENND4C, COLQ, LYPD2, DPAGT1, DNMBP, OR4K2, MKRN1, TEX2, TRNAU1AP,
SMG5, OPLAH, TPRKB, FKSG62, LEMD3, HLA-DMA, MVP, ZKSCAN2, FOXP2, ZNF764, RASAL3, AK2, PPA1, CLDN9, SMIM15, SIAH2, TMCC1, CHCHD2, PCTP, COX10, ERI1, SLC35H1, MLIP, ESPNL, CUL2,
MRAS, NKTR, TMEM127, TDRD3, GCA, SCOC, PDZK1IP1, ITPR2, HIF1AN, ARL1, PDXP, SCUBE1, MRPL4, TRPV3, BICD2, SLC75A1, RAB3A, AMPD3, LRMDA, RSPH3, AGAP1, RBM23, MICU1, PLEKHG2, IL6,
RPGR, TRMT9B, MRPL37, PREP, ZNF397, PRPF4, RGS9, TRIM28, DGCR6L, ZC3H12C, PAQR8, TMEM220, AAK1, WDR19, RUNDC3A, ABITRAM, MFSD11, ANXA9, C2orf78, GARS1, SMIM14, RNF19A, COX17, SEMA4A, DSN1,
TMEM186, CLTB, GLRA1, KCNF1, TMBIM1, UBE3A, ADPRHL1, ATP1A1, ZNF417, TFF3, ETV6, PGC, HIPK2, HOGA1, FOXA1, POLD3, MBTPS1, CIDEC, PDHB, ZNF385A, DNAAF6, WDR83, G0S2, EFHC1, FCGR2A,
CPTP, ZNF584, TTC39B, SCFD2, TLK2, ERO1B, CTDSP2, SPRYD4, BMI1, ADO, SBF2, AZIN1, SMNDC1, PUS7, DCUN1D2, NUFIP1, RBM39, KCNC1, PITPNM1, ZNF707, CCND1, RGS14, UGDH, NOL7, ZFR2,
CLIP2, AGAP3, A1CF, BNC2, PGBD4, NUDT3, CEP120, SKI, CCRL2, RBFOX2, PNRC2, ANO8, EFHB, NICN1, TEX14, RCAN1, TRPC1, GPRC5B, DOK3, CEP295NL, OMA1, SMYD4, RBM8A, LOXL2, NUP205,
ZNF487, FBXL17, RAB1A, HSD17B11, ITGA2, SRSF11, POLD2, DNAJB5, SHBG, GAPDH, RFC4, FBXL18, GIPC1, UNC13D, TEX48, ALG1L1P, DCUN1D4, LGALS3, GLT8D1, HGFAC, KLHL42, RUFY3, E2F1, CAPG, ZNF268,
ENTREP3, POLG, RPF1, DAP3, PPM1H, ATP5MJ, FDFT1, PDGFRB, AOPEP, TIMM10B, MILR1, PPME1, ASB7, PARP16, ABCC3, ANKS6, SGK2, NSRP1, BACH1, CASP9, CRYZ, EXOC3L2, ZBED6, TMBIM6, EMID1,
ZNF250, UBAP2L, ACP1, SCYGR3, CCNDBP1, SGCA, NT5C3B, ASS1, STK4, PARP2, MRPS21, GNG5, CEP85, MFHAS1, TMPRSS5, COMMD8, ZNF286B, ZNF518A, CCDC154, MTIF3, RSF1, COA3, SNAP23, BZW2, AUH,
TULP2, NBEAL2, CPS1, C1GALT1C1L, LRRC69, DAGLA, NKIRAS1, LPCAT3, MGST2, UGGT1, FSIP2, CKS1B, CARM1, CDV3, ZMYND10, TMEM170A, MEAK7, DNAJC13, BCAS4, ZSCAN31, SMDT1, CSF3, SMCO1, TBCEL, TRH,
LMNB2, HSD17B14, SLC17A9, PCNA, PDZK1, AIMP2, HINT2, SCML1, PAPSS2, RORC, CTNNBIP1, RPL18, CROCC, SEC14L2, PREB, SLC25A37, NDUFA7, CTTNBP2, DUSP10, C6orf89, MAK16, RNH1, BCL7B, SIGMAR1, EME2,
ATP7A, ZNF619, GPR108, ZNF296, ARPC1A, KDM5D, LOC114841037, CTSA, LGALS2, TRMT1L, LTB4R2, FIZ1, C1orf216, BCL7C, SPRED2, MMD, CCND3, SLC12A9, ANAPC2, RPL18A, ARMC6, NRG4, NR4A1, TRIM29, CSNK2A2,
DOT1L, PHIP, PSMB2, PHF13, PRPF18, WHRN, IFRD1, PAXIP1, CDH24, U2AF1, SH3BP4, DARS2, TUFT1, TNNI3, CHD3, ANXA4, NELFB, KIF18A, MED26, INHA, RBPJ, GATA6, IGF2BP1, ATG5, EIF2B4,
STXBP1, PHF23, GLRX, PLPP4, LIME1, FOSL2, UPF3A, ADIPOR1, C5AR2, CYP19A1, ZNF416, GK5, LSM7, SELENOI, COL4A3, LRRC8C, EEF1B2, PRPF8, TCEA3, KLRG1, KAT5, ARHGEF28, CHPT1, MXI1, NSG2,
TRIM44, PYY, PCSK9, VPS36, RWDD1, DAPK3, SVOP, ZNF564, ERICH4, ZFAND3, H2BC17, ANKRD46, ZNF724, PFKM, AFG2B, ARID2, GPI, SRSF8, ITPR3, YWHAG, SCARB2, DNAI7, GPANK1, PIK3R3, BSG,
RAD52, MRRF, NGLY1, TMEM63B, PSRC1, ZNF77, SMARCA5, ZBTB49, ALDH3A1, PAK4, RPL27, ERH, ARL17A, ATP6V1G2, C18orf21, WNT9B, PRPSAP1, ZNF500, HOXA9, ZC3H4, CPSF4, NEK7, SLC5A3, PHF14, IRF9,
OSER1, PDK4, SNRNP48, LIMD2, HDGFL2, CLCA2, PEX11A, METTL1, NXN, FOXD1, S100A1, CCDC71, USP41P, PCDH1, NGEF, RRS1, ZFAT, TTLL1, SYVN1, COX11, AZI2, PHF1, IFNAR1, PPP2CB, ZNF341,
TRIM50, WDR27, TKT, UBC, SPG11, LRRC61, NIBAN3, MED15, LIN7C, BPIFB1, CD37, POLR1C, GINS1, VAC14, CPEB4, SERPINF2, ZC3HAV1, COA1, ZNF284, NDUFAF1, HS3ST5, EPN1, SUPT7L, EXOC4, CSF2,
FREM1, RCBTB1, ACAP1, FBXL5, GTF2A1, C4BPA, NAGA, RRP9, TGM5, CCNF, LRRC23, SLC4A2, ACP5, SANBR, THAP4, UBE2D3, ZNF551, RAB3GAP2, BICRA, PTBP3, SLC39A4, POGK, RABGGTA, ATP2A3, TACO1,
DNAAF4, LMBRD1, MTF2, TRIM31, FUCA2, MLF2, WDR38, CCDC125, TMEM141, AHCTF1, ABRAXAS2, RILPL1, KAZALD1, GAS2, RNF141, KCNK12, PYGO2, ORMDL3, SHFL, PPIH, SAMD14, CYP4F8, IGLV9-49, MOB3C, HAS2,
PA2G4, NANS, ABCC6, TRIM38, RAB8B, CDK3, ATP13A1, SERPINB6, MRPL15, RFC2, CPNE8, SYNRG, PPM1M, CSK, VPS13A, MOGAT1, POLR1A, ACACA, MFF, KHK, ST3GAL2, VPS51, NKX6-3, ECE1, DEFB1,
SUMO2, SLC2A8, MAIP1, CCNB1IP1, RSPH6A, USP18, ZNF491, SDSL, VPS37D, TBL3, COPZ2, ATP7B, BBS12, ZNF276, PRSS51, TACC3, GNB1L, APLF, HNRNPUL2, DCBLD2, GFUS, PXMP2, ATP6V0A2, PKMYT1, TPK1,
PRND, VEZF1, TNRC6B, VCAN, AP2M1, VAMP8, RSU1, MEF2D, LATS1, HSD11B1L, ZNF285, PEX5L, TYSND1, ADAT2, INTS2, STAG2, PHLDA1, MRPL45, PSMD13, KIAA0825, STEAP2, SIMC1, STYX, KIF1C, CHORDC1,
RASGRP2, ATXN2L, TRIR, USP27X, FOXA3, PTGR1, COPZ1, SIPA1L1, SUPV3L1, UPP1, HIVEP1, TWF2, LMTK3, SMG8, SCG2, KLHL32, ZCCHC8, IGLV10-54, CCZ1, SHISA5, MUL1, TM4SF1, PYURF, MRPL22, KIRREL2,
GPS1, EPS8L3, REX1BD, QTGAL, LMBR1, KIF15, ZNF45, PACRG, WNT2B, PSMA3, ATN1, CBL, TIA1, ERN1, AGO2, BIRC3, ATOSB, RASAL2, PLA2G12A, G6PC1, MRPS30, AP4M1, AVPI1, TMEM120B, CHMP4B,
PRORP, IFT56, VPS16, RUSC1, MCF2L, PRSS36, KLF16, IGFBP2, MAP3K11, ZNF484, GOSR1, RAD51C, RBMS1, DCAF17, ZNF329, AGPAT1, STK40, F7, FOLR3, WDR70, SNRPF, TMEM231, FNBP1, SELENBP1, CDC23,
JTB, METTL14, TMED8, KLHDC10, PALMD, ICAM1, DONSON, GLRX2, RIGI, EIF4EBP3, ZNF214, PPP6R1, LOXHD1, APOC2, SYBU, PSKH1, NDUFAF5, CYB5B, TJP1, POLR1F, NPTXR, CDKN2AIP, RASSF1, FRG1, MEIS2,
SMCO4, GLB1L, CELSR3, PDZD9, GYG2, ADAM17, STK10, SLC25A23, SPG7, KMT2E, CHMP1B, FBN3, NOS3, DENND6B, DZIP3, SFXN3, MTX2, SNX30, DCAF12, AMFR, EPB42, STAU2, SCMH1, RABGEF1, NFYA,
TRIM3, RDH14, AHCYL1, ZNF443, HOMER1, TBCD, CD3D, RANBP2, NCOA6, ABCB7, STMP1, UROC1, AMOTL2, AASS, FLAD1, ALG11, SPACA6, PITHD1, TP53BP1, ABHD4, SYNJ1, SERINC1, MEGF8, LARP1B, ARPC3,
ABCF1, SNX1, CCL22, PROSER3, WDFY2, LATS2, ATP4A, CDHR4, TCTA, AIF1, PPFIA1, DNAAF8, ATP5F1A, DLST, SHARPIN, CLDN7, ELF1, TRPV2, CCN2, NDUFV2, B9D1, CTPS1, TRIM67, GRIN3B, GAS2L1,
ARVCF, HIRIP3, MIEF1, RAB3IL1, MROH7, AKR1C1, QNG1, ANAPC7, COQ5, DECR1, CARMIL2, UBL5, PGRMC1, ZCCHC10, ASCC3, GARIN5A, NXPH1, LZTS3, RPL22, ANKRD36B, TMEM144, NF2, TIGD6, KANSL3, OBSL1,
KIF20A, SMAD4, KIAA2013, WDR93, BRCA2, HHEX, ZFP64, MEAF6, RPE, FXN, SZRD1, MSX1, PPP2R1B, SSR1, SPRED1, TRAPPC13, ZC3H10, MARK4, NR2E1, FBXO34, EVPLL, PCDHB16, HEXD, ALDH1L1, GET1,
MEF2C, PLG, SMARCD2, MINDY1, HSPA8, NCOR2, S1PR5, SSBP4, ZBTB37, BLOC1S1, SRSF10, CHRNB4, TM6SF2, SLC25A3, LHCGR, CGB1, RGL3, LZTR1, NUP98, MDM4, NMRAL1, CAMSAP3, ZCWPW1, ZNF529, SLC22A4,
MEP1A, GFER, DHRS3, BMP8B, FAM229B, ITGB5, VAV3, DPY19L4, TMEM132A, SEZ6, MYO1B, SNX33, ELL2, MEX3D, BABAM2, S100A2, ZBTB16, KLHL21, PJA2, PPIB, C9orf152, ARL4A, PTMS, CNIH1, CEP89,
BRICD5, SLC25A20, SRRT, ONECUT1, TAPT1, TAX1BP1, ACER3, SH3D19, SMURF2, BAX, GORAB, ATP2C1, CIC, SYNJ2BP, COQ8B, CCDC78, ORC1, MDH1B, CDC25B, ELAPOR1, NCOA3, CLUH, PLEKHA8, TMEM263, SERPINF1,
OSCAR, CNTRL, ATXN1, ADNP, CERCAM, SPAG17, GOLGA3, EXT1, DLGAP5, SYPL1, MYDGF, PI16, CTNNBL1, DVL1, NUDT14, ZNF219, ZGRF1, SMARCD3, DNAAF11, SLIT1, HGS, SUN1, GNAL, PLEKHA2, HPF1,
UVRAG, NOP16, MAN2A2, ANKRD16, ZNF879, MRPS27, TTLL4, PPHLN1, IVD, CDCA2, TIGD4, CPOX, ZPR1, AFP, H6PD, TOMM22, COX7A2, PPOX, LZIC, PLA2G2E, CLMN, CELF3, GFI1, CASP7, NFKBIA,
RASA1, TGDS, NCEH1, EIF2AK3, WTIP, ABCG1, FAM13A, RABGAP1, NQO2, MYOM1, ZCCHC14, FZD7, BAG4, FOXO1, KNOP1, ECHDC2, PDE3B, ADA, CEP78, PNKD, DNAJC27, XRCC2, RDH13, BBIP1, CA11,
GPHN, RRAS2, SOAT2, SH2D3A, FGF19, PGLYRP2, ZNF202, ILRUN, CAAP1, ADAM28, SLC3A2, KIFC2, A1BG, TMEM230, FHL2, ID1, H1-2, RNGTT, FAM110A, CA14, HMGCS2, EIF4ENIF1, RFESD, VRTN, MIB1,
HHAT, SLC39A13, COG7, MASTL, ZBTB24, XRCC3, SLC2A9, DGAT2, PLAUR, TXNDC9, ASAP3, RBM15B, STEAP1, NANOS2, RSRC1, GTF2E1, KIDINS220, TCEA2, TMEM126A, MED23, MBIP, ATG13, ARFGAP1, MRPS33, C1orf105,
TMEM129, MEI1, TMEM267, TCIRG1, FMNL2, NFS1, ZFR, CEP112, HM13, KMT5A, PTK2, ENPP1, CWF19L1, SLMAP, CDK19, BLVRA, YOD1, YAP1, EPB41L4A, FBXO45, CSHL1, PDF, DYRK1B, DIP2C, PRDM11,
PPP1R3B, ASB6, LARGE1, ZNF7, PVR, ECE2, KRT82, GANAB, NUP153, CCDC9B, SERPING1, MRPL44, NDRG2, ACOT13, ZBTB22, SIRAL2, DUS2, METTL25, ODF2, TSLIG3B, COL4A2, TLCD4, WFIKKN1, PBX2, FRS2,
SRP54, DNER, STARD6, NBL1, RAF1, SETDB2, PEX11B, DEDD2, UBE2V2, ARHGDIB, SHLD3, NUTM1, HGSNAT, TGIF2, COL1A2, PRKRIP1, NBEAL1, LDHD, RBM45, PRRT1, G3BP1, ZNF44, ABHD13, CARD19, SRSF1,
WASHC3, PIGV, MDC1, CCDC18, GDF15, TXN, VMA21, GOLGA6A, HNRNPL, SMAD7, CHD1, CIRSR, ZNF362, RING1, BRAT1, NDUFA9, ZNF451, CDH23, S100A11, ADGRA3, ALG8, AKR1C4, YJU2, FBXO15, RRM2,
CRTC2, COQ3, PIEZO1, S100A9, MANBAL, UBE2D2, DRC7, CDHR3, TEAD4, RPS4Y1, COPS6, MASP2, EVA1A, ZDHHC5, ABCB10, HECTD4, MLKL, EML3, VWC2L, DAG1, TMEM72, COG4, SWI5, TMEM79, ZNF440,
TUBGCP3, DRC10, NPRL3, CRYBG2, NDRG1, LRRFIP1, KIF3B, NRIP3, TXNDC2, SFN, ZBTB4, GAL3ST3, GTPBP8, KANK4, FAM162A, PADI1, TNPO3, CDK4, FASN, ACY1, MOGS, ACOT8, SLC35A5, MAML1, ZNF473,
SYT1, SUZ12, TOR4A, IQCE, ZCCHC24, PPIL2, CREB3L4, TCEANC, ZFP1, GTF3C3, THUMPD3, TRIM24, VASH2, SH3RF3, GPR39, PDLIM5, KHDC4, LRRC49, CEP76, CFAP210, RP2, RNF113A, AIFM2, PRPF40B, YIPF6,
CENPA, UBB, RPS5, LITAFD, DIPK2A, PBRM1, ANP32A, ARRDC3, MTCL2, OR6Q1, MON1A, CYP17A1, SAAL1, AP3D1, ZNF565, IQGAP2, SEC24A, CHSY1, METRN, DEK, UBASH3B, NOXA1, SYF2, ADAT1, PTPRG,
EXOSC7, HES6, ARID1B, PIP5KL1, DYNLT2, NAA38, TEX12, RFNG, PCK1, SEMA5B, PIDD1, SLAMF8, EXOC3L4, CORO1C, GALNT9, ZNFX1, NR2F1, PBX1, ITIH1, PLPP2, CHRAC1, ST7L, ALOX12B, MLST8, PSPH,
HAPSTR1, UBE2B, SCLT1, ZSCAN25, SLC25A1, ITGA3, GLP2R, UBE2Q2P16, C4orf46, SLC25A10, ZNF563, CORO7-PAM16, ZNF747, IGHMBP2, PDE7A, PASK, HSPB7, GPATCH8, DRG2, PRR12, NUP93, ZNF555, TSGA10, WWC2, MBLAC2,
DNAJC25-GNG10, ABHD14A, DNAAF2, FHIP1A, DENND1B, FNTA, CDC50A, DESI1, USP42, RFK, NIP7, PKN1, SORT1, MCEE, NOL3, EIF6, RGCC, SEMA3B, GXYLT2, RPL5, RGS5, CBLC, FYN, FAM169A, RASSF7,
NME6, ZNF587B, RYBP, NOTCH3, LRRC9, NUCKS1, TGM3, RAB24, RPS26, PITX1, LRRD1, VARS2, CPN1, SLIRP, COQ8A, APOL1, UGT2B7, MTARC2, FAM8A1, CTSD, CCNB3, PXK, VRK1, USP9Y, ATP1B1,
GCGR, FOXN4, TRIP4, ALG14, PLAG1, SPACA9, ATAT1, CES1, NUBP1, COMMD3-BMI1, APOC1, SASS6, KLB, ATF7-NPFF, PRKD3, MS4A6A, PLPP3, ODR4, TREX1, COL22A1, GTF3C6, SQLE, PCNX3, SPOPL, ESPN,
RWDD3, LMO7, FLACC1, ATP9A, UTP25, SLC9A7, MERTK, YIPF3, DHRS7B, ZNF844, ARHGAP24, TRAK2, ATP11A, HOOK2, PRMT5, ZSCAN12, TEX22, GPC3, PRKCA, INSYN1, SPATA1, ITGB3, PARP1, MMUT, GCC2,
COL9A2, ZNF749, LRP4, CCM2, EIF2B3, UBE2K, DECR2, CNOT1, LMAN1L, ARPC5L, UBR2, SEPHS1, SGK3, ZCWPW2, SHH, MRPS34, NRXN2, MARCHF10, FOXK2, PROSER1, DTX2, CD55, TBPL1, GFI1B, ACADS,
ACSS1, KLF5, SLC14A1, KCNH2, EEA1, OPN1SW, UNC93A, NBPF11, TMEM214, SOS2, DARS1, NIT2, FAM133B, KRABD2, UQCRQ, ELOF1, ABHD12, PUM2, TMEM39A, RAB30, SETD2, CLCN6, DHX8, MAP3K10, CDC45,
GABRA2, FGB, ACYP2, CARS2, CCDC24, CCDC9, IRS1, AADAT, CXCL12, GHRL, ZNF768, SPIDR, SUSD2, AGGF1, RPL37A, TXNDC12, QRICH1, HOXB5, NPPB, TENT2, QSER1, ERCC1, DRAP1, THYN1, CNRIP1,
PINX1, UBAC1, CAPS2, EIF3I, ARL2, SYNGR3, USF1, RASA2, CLPTM1L, GRK2, MDM2, IFI27, ASGR1, NELFE, TTYH3, TSPAN10, ABCC1, SLC24A1, TBC1D16, C14orf93, TLN1, ZNHIT6, SRP9, ZNF48, IPO7,
ABCD1, NANOGP8, PER2, APOA2, SLC6A19, MRPS10, IPO4, KDELR2, DRC12, TOP2A, PSTK, ARHGEF18, GPBP1L1, CSRNP2, PLK2, STK38L, CEP170B, GALT, HEPH, NT5C, C1QTNF1, RIPOR3, LONRF1, CPAMD8, SYMPK,
CHID1, HSP90AA1, IFNLR1, TCOF1, KMT2D, DHRS13, DHRS4L2, VKORC1, FAM20A, CLPX, ZNF425, DGCR8, ZBTB5, RELB, SEC11A, MAP1A, AGTPBP1, EDF1, ASNSD1, FST, TET3, DNAJB14, HEXIM2, CYB5R5, POLR1G,
EBPL, MATK, CMC1, THOC6, TAS2R19, ATMIN, RAD23B, UNC50, SYN3, CCDC142, BCAN, PTMA, DYRK1A, BTK, CHMP4A, SLC71A3P, WDR13, CHMP3, PLEKHB1, SKA1, SERPINE1, ATP6V1E1, FOXRED1, GALM, SLF1,
P2RX7, MECR, CLEC18C, PHC2, RPS3A, AK6, BATF, RMND1, NCSTN, LRRFIP2, ABCA10, ARFIP1, NSMCE1, AMPD2, HAUS4, TIMM8B, EMC6, ARLN, NEURL4, DBI, COX8A, IFT46, VPS29, PRR11, ZNF84,
RBM15, ELOVL6, BAHCC1, ALDH1A1, PPP4R4, SP5, SLC41A2, KLLN, CCDC188, KIAA0586, CDC25A, SDR39U1, PIMREG, HFE, PIGO, FASTKD3, RNF213, PCIF1, CCT6A, ALG5, ZBTB40, SGSM1, APOB, ARHGEF1, MAPK9,
PDX1, LMO4, DNAJC24, COG2, RBBP5, LSR, NHP2, NAT10, AKAP17A, TRIB1, ATP5PO, RARS2, CALML4, EIF3J, BDH2, MAF, SYT12, TAS1R1, RALGAPA2, RPAP1, NPHS1, PLEKHM3, NT5DC2, CTF1, RUSF1,
PSMD5, PRIM1, ATRAID, PPP2R3C, ERI3, MAPKAPK3, LYZ, RPL26, PTPN12, DXO, LOXL3, RFT1, TMEM245, U2AF2, TUBB8, PET117, SLC25A19, LHX9, FAHD2A, P2RY6, FTL, HOXB3, FZD5, CHPF2, UBE2E3,
RIN1, PCM1, KNL1, HYOU1, PRRC2C, NPDC1, PIK3IP1, ABCD4, TMUB2, POMT1, AGRP, ISCU, ADGRG3, RPS3, TTC32, TFIP11, ZZEF1, N4BP1, C6orf120, AMDHD1, ILF3, GSTO1, VRK3, ZNF432, MORF4L2,
ASXL1, EFNA2, RHBDF1, SLCO2A1, RPS18, RAD54L, NXPH3, CA5A, VWA1, ZNF18, PBXIP1, LRRC28, SVIP, DCXR, TGFBR2, CFAP276, PARK7, STYK1, TMEM14B, ZFX, PSMC1, EMC2, GPAT3, ZNF646, UBR4,
B3GNT4, SLC35B1, WDR35, AFG1L, LMNA, ACAD8, FBXO38, DUS1L, GRWD1, GNL3, SLC27A2, NSFL1C, JPH2, POLR3E, STXBP5L, DUS4L, UBE2J2, ZNF442, ARSF, F2RL1, PEG10, ADORA3, ZNF282, MAGT1, USP45,
YAE1, PDCD6, NADK2, MST1, RBSN, FBXO41, MET, ZNF57, IMMT, YRDC, MAN1B1, MED4, GRHL1, ZNF773, ABCC12, MTUS1, SNAPC2, RFX2, CCDC85C, ST20, ANKRD20A4P, DNM1L, ARSK, RPS6KB1, MMRN2,
FDX2, RALGDS, BCAT2, OSBPL7, MAP2K7, NCLN, NEMP2, C5orf47, RERG, TPD52, GLB1, GPRC5C, CMTR2, GRK1, ADHFE1, SLC25A28, PON3, PDIA3, HNRNPF, PKIB, CENATAC, TMEM167B, NAALADL1, AHSP, ADPGK,
SHANK1, HIP1R, TINAGL1, DCP1A, MAPK15, SOWAHC, SLC5A9, AURKAIP1, USP24, SLC25A13, CTNNA1, PCNX4, ARID3A, TRAM1, GSPT1, SLFNL1, KCNIP3, ART1, F12, TMEM98, TNFRSF1A, RPA3, MAP7D1, HAX1, PSMD8,
RPS12, PPP2R1A, CCAR1, DUSP16, OBSCN, AP5M1, ITGA6, NUDT22, PIGM, DCAF7, CYP4F2, INO80E, BICD1, CRYBG3, TRMT2A, COX18, SUCLG2, MFSD12, DCTN2, DHX58, NUB1, RGS19, ATG4B, AK4, UBE2O,
CES4A, RAB20, TICAM2, DNA2, ASF1B, EFTUD2, INTS1, NUDT9, CNTROB, ZNF706, ST3GAL5, DHFR, IRF3, ACHE, TBX6, RAD18, LANCL1, TGFB1, MPHOSPH10, FBRS, NDUFS3, CXXC5, MAP3K15, PTEN, PRMT2IP,
TBX10, BFAR, MPV17, ERLN, MSANTD4, PSMD2, IL17RB, SHPK, GALNT2, IQCB1, FKBP5, WDR37, ATXN7L1, UBE2N, COL9A3, SRPK3, KBTBD2, APOBEC1, TMEM64, MAPKBP1, PHYH, MOB3B, QPCT, RALB, BMP2K,
SOX9, ETV5, ROR2, BAIAP2L2, ZNF606, GAA, RIOK2, ELOA, ME3, C11orf91, RRAGB, ANKS3, PBOV1, GET3, TFAP2A, GOLT1A, PPIL6, C2orf72, PTPRS, OLA1, ENTPD7, CD2BP2, TUFM, FBXO7, GATAD1,
NRAS, SLC25A51, SPC24, SUGCT, DQX1, PSD, SLC30A6, PRKDC, NR0B2, JARID2, RNF41, EOLA1, USB1, TUBB, FERMT2, ZNF524, GNL1, GATA5, SERPINA1, PRKN, ETNPPL, FLOT2, DR1, GET4, DDX6,
NPR3, KCNQ2, ANAPC5, HOXA5, NCDN, ABHD17A, XBP1, RNF128, LRG1, VTA1, PGAM1, TPM3, KDELR1, MCOLN1, RFPL2, ENKUR, CHRNA4, C1orf52, TRMT11, AGBL5, B4GALT1, TM9SF3, CTNS, MIPEP, TAOK3,
CHRNA5, RAB18, TMEM275, DNAJB11, FAM161B, XYLB, MARK2, PRKAB1, CHD2, DALRD3, INTS14, BRI3, TMEM51, ANKRD13A, TMEM123, RRBP1, ABCE1, ARL8B, MICU3, TTC28, FNDC3B, ST7, COTL1, GNB2, TMCO2,
DSG2, FAAP20, ATG16L1, CCNT2, AP5Z1, KIF13B, PHLDA3, PPIL4, VPS33B, MUS81, ZNF337, TMEM212, MRO, AP1AR, BAZ1B, RBM42, RETSAT, NELFA, SLC22A11, FASTKD4, PPARG, ATP8B3, EIF2A, GBE1, MAGIX,
TNFAIP2, FMNL3, RPS7, MSRB2, ACBD5, GPX5, POC1B, PTPN4, MYBBP1A, TMEM198, UBA2, ADGRG1, DCTN4, XRRA1, DERPC, ZNF230, DAB2IP, AIF1L, RHEX, PTGIR, DYNC1LI1, MOGAT3, PPT1, CHD6, DENR,
PKP2, NDUFA3, GABARAP, CXADR, ADH4, PHKG2, NETO2, EPB41L1, PRR36, RBM47, NUDT6, SBF1, ZDHHC11, DDB1, SF3A2, TTC14, MGME1, GALNT4, NME3, ZNF714, MRPS17, LOC102724594, SLC38A11, DDX56, MTA3,
TSPO2, GATD3B, INHBC, ERGIC1, WWP1, ACSM3, SAE1, HEXA, PPP3CC, ABT1, PPP1R12C, SLC9A8, ANKRD34A, JDP2, PCSK7, LASP1, GTF2IRD1, RAB14, RCC1L, SCNN1A, CHRND, CDK5RAP3, FBXO33, NOL12, TIMM21,
ZNF490, GDI2, PRSS22, TMPRSS9, PET100, CENPU, ARID5B, PAN2, OSGEPL1, USP47, TNKS2, FGD2, RNF145, ZFAND4, DLC1, FNIP1, PSMC3, HCN3, SRRM3, PMEL, WDR36, EMC3, PLCG2, PIGH, PPP1CA,
FGA, POLR2C, ZNF511, GOLM2, C11orf24, SPATA20, USP14, TSPAN18, TLCD3B, AHCYL2, DCAF5, HDGF, ZNF449, EXT2, CSRP1, ANKRD28, ADGRA2, RHBDD3, PDGFB, RRN3, BCL3, UMAD1, SLC19A3, PMEPA1, ZBBX,
LAMC1, SNX5, LGALS3BP, TIMP3, RPS6KB2, POP4, WAS, TDRKH, GRK6, CPLX2, PGBD1, SMLR1, MAPT, C16orf86, IGSF9, IDNK, TMPRSS4, FUBP1, LONRF3, BRMS1, MTAP, CT45A1, TEX30, DNAJC16, SCAMP4,
MRPL50, BAP1, ISG20, ZNF792, SENP8, NT5DC4, NHERF1, ADORA2A, SACK1H, MPST, SIGIRR, ZNF629, ESRRA, KIAA0319, HACE1, TCF7, ART4, ACE, PRRC2B, ABCA3, YTHDC1, BUD31, HUS1, DHX33, PPP2R5C,
TMEM107, BCORL1, CYBA, PPP1R35, BARHL1, SIRT6, DDX41, CPSF3, STUM, CLK1, SCRN3, PHACTR1, LINS1, KMT5B, DRC4, WDR83OS, ADGRL1, C7orf25, ABCF3, NSA2, RFC5, POMK, TBX1, IQSEC3, FBXO4,
PRDX5, DPY30, HMG20B, VSIG2, SSH3, WDR43, DEFB121, CYP1A1, TNFRSF12A, GUCD1, SRGAP2, NUP188, CARD14, ZBED8L, C1QTNF6, PSMD7, ZFP91-CNTF, SKIC8, SCN5A, DHCR7, AP1S2, CLCN7, PPP1CC, ACTN1, ACAA2,
ATF4, CCT6B, RPS23, CLN3, SERAC1, UNC79, WDR1, MTERF4, TSLIG1, SLC11A2, TOMM34, TUBB4B, CCDC43, ACTR10, HSPBAP1, MSH6, SMIM26, PIP5K1C, BTN2A1, ODAD1, NMT1, IGFALS, IQGAP1, LRSAM1, COMMD10,
RGPD8, ERICH1, PARP10, ADAMTSL2, UPP2, SNTB2, EIF4A3, RRAGC, PHLDB2, ZER1, TMEM222, TMED10, LACTB, CAMLG, CEP20, NHERF2, AKAP19, CDCA7, HNRNPA2B1, NR6A1, CEP164, SLC25A26, ARMH3, NMU, GFOD2,
MRPL1, NNT, SERINC5, ZKSCAN4, NR2C2, SERPINA9, ACSF2, RCCD1, UQCR10, ST6GALNAC4, AARS2, TMT1B, SHLD1, LYL1, RPL22L1, SEMA4C, FRAT1, LARP1, MISP3, PPP6C, ABHD3, SPATA12, BRSK2, LETMD1, KRT77,
WEE1, COP1, VAMP7, AIP, MRTO4, SH3BP1, KIF4A, FASTKD2, IQANK1, SBDS, SLC13A5, TMEM209, GNAI2, MTHFS, MAPK8IP3, CDHR1, TNFRSF14, TRIM23, HSPA13, SSTR3, PI4KB, CACNA1A, SNAI3, DMTN, TRMT10C,
SLC4A7, TRADD, TBC1D31, TMEM18, ITGB1, RAB6A, ACOT7, SUFU, AMBRA1, MARCHF6, TIPE1, CLIC1, GLMP, ARF6, NDUFS4, H2BC15, CIP2A, PDE2A, ANXA5, USP35, SERPINA12, RNF168, TMEM69, COX5A, PIK3CB,
GTF2H5, WDR81, SH3GL1, OSBPL6, C6orf47, ZMPSTE24, LGR6, TNFRSF10B, SURF6, ACAD11, UROD, SLC12A4, INTU, ATAD3B, C8orf44, NKD1, NABP2, SPATA17, CBX3, ALDH4A1, DNAH10, LPIN3, MRPL53, CHERP, PRKAG1,
CACYBP, FAAP100, CADM1, PIK3C2B, PFDN4, MAOB, CKB, MAJIN, USP37, GPN1, LMCD1, IKBKG, HMGCR, DLAT, ALG13, ZNF26, SYNE4, SLC25A21, GDPD1, TATDN1, LGALS9, PAN3, ZSCAN30, TAF4, ZFP37,
SNX7, C8B, MYO18B, NR1I3, TAF11, SLC22A9, HERC1, GUK1, HIP1, ACACB, CTSL, TRIM37, USP34, RFLNA, PHYKPL, EXPH5, NUBP2, WDR91, TAP2, ITPK1, FBXW5, CTSV, WDR75, RCOR3, COX4I1,
C17orf75, PXDC1, TNFSF4, PRRT2, ARID1A, DPY19L1, SIRPA, PTK2B, CTU2, ZCRB1, MOB1B, CYP7A1, SLC12A1, CCT4, ETV2, MAN1A2, APOO, UTP4, DROSHA, TRABD2A, KAT8, PDGFC, ESCO2, ZNF326, DCDC2,
CCNL1, DCAF11, PLCB1, FOSL1, FAM3B, DEPP1, PXN, TCP1, TFDP2, CYP21A2, RNF114, SVBP, ANKS4B, CFAP221, YWHAQ, SNX10, ALKBH7, CBX1, DDX47, STAT5B, PEA15, SDE2, TAF9, FAM168B, RNASET2,
ACP2, MITD1, PIP5K1B, PTCH2, PGAP1, ESYT3, FTCD, RAB3D, H3-3A, NDUFC2-KCTD14, RAPGEF6, AURKA, TESMIN, ZFYVE27, PMPCB, FLNA, ZNF101, SYNGR2, EXOSC6, DUSP13B, EIF5A, DTD1, VWA7, THAP1, LRRC56,
LGR5, NUP58, ABCC2, MRGBP, MTPAP, ZNF618, SDK2, TMED7, ARSA, BTD, DNAH2, SLC36A3, CCT3, NPAT, PCDHGA3, SCP2, TMEM242, PSME1, LDLRAP1, ARMH1, NUP160, IL27RA, NPIPB2, TMEM53, KCTD5,
NUF2, HEXIM1, RAMAC, DNMT3A, EXOC7, TIRAP, TIMM17A, PATZ1, LRRC57, FBXO2, ANKDD1B, KHDRBS3, PDCD2, MICOS10-NBL1, KLHL24, ZC3H15, CSNK2A1, UBAP1, VPS18, RUMY2, COPS9, TUBGCP6, RNF34, LURAP1L, USP53,
HINT1, NAA30, LINC02961, RARS1, APOOL, NR1H4, CHRNB1, AKT2, RAD50, KDF1, WDR31, PPP2R3A, ZNF217, EIF3M, MIDN, RPL24, ZDHHC4, RNF8, PCSK4, CXCL2, IMPDH2, ZNF234, SENP3, POLR2I, DNAJC5,
MAPKAPK5, DPP4, CCL26, SMG1, PCK2, KBTBD4, SLC28A1, BFSP1, CYP2D7, DEDD, BLOC1S4, ZNHIT2, DIP2B, CPXM1, APBA3, UBA52, VPS33A, MRS2, ACO1, IFFO2, SPG21, SEC61A1, PRUNE2, CNR2, TRAV41,
TPM4, MAT1A, SNED1, MRPS11, SMOC1, RGS12, SPATA3, ZBTB20, STX12, GREB1, DMWD, CRK, NAV2, DHX30, SUPT3H, LSM2, LRRC41, DNAAF19, MSL3, NIPBL, GIGYF2, SERBP1, IFI6, C2orf42, C21orf58,
NUMA1, PCBP1, HEY1, SNX31, FBXO42, TEX55, BCL2L2, EMG1, EGFL7, NAIF1, GAS7, PRR3, TENT4A, KCTD15, SRSF5, PPARA, EED, MADCAM1, FECH, CLASP2, UNC80, UBFD1, GJC2, TMEM225, ZNF692,
ZNF789, ADPRS, PITPNA, MARCHF5, FBXL13, NSUN3, GTPBP2, RPS15A, BPI, TMED1, CFAP54, ARSH, PRKD2, FBLN7, PRICKLE3, SPCS1, ADCY7, DNAJC11, SHLD2, OCRL, TGM4, FABP3, ITGAL, SAXO1, STN1,
CTC1, HDDC2, GTF2B, NKIRAS2, SPATS2, ZFP36, ARCN1, GUCA1A, CIRBP, KDM5B, SMYD2, E4F1, CFAP157, VIL1, ZNF385C, METTL27, ZNF512, KLHL27, BCKDHA, PLXND1, TRIM52, HOXA13, SLC66A3, STAT3, EFNA1,
SIRT7, ZNF251, EPB41L5, ORAI3, TBCC, MMP15, MAF1, NSD2, PPP3R1, PM20D2, CBX8, RTN4, SNRPD3, SLC26A1, TWNK, USP4, ARHGEF2, RTKN, PSMD1, SLC52A2, ICAM4, CRYGC, YPEL2, FAM120A, BRI3BP,
NR1H3, HNRNPAB, ACVR1C, NOTCH2NLA, USP22, RGS10, TVP23B, YDJC, IGF2BP2, C11orf71, GOPC, PDXDC1, ATG4D, SCGB1C2, SAMD4B, MAD1L1, MPLKIP, ZNF41, MRPS35, TCEA1, PPP4C, CAMK1, KYAT3, CAMTA2, TNNT1,
ANKMY2, RSAD2, TSC1, NCAPD2, MT2A, BNIP3L, RALY, UTP11, SEC61B, DPY19L3, ZNF775, LDLRAD4, LEMD1, KGD4, THADA, ENTPD8, ZFP69, CCDC59, UBXN6, PGM1, MPPE1, CREM, BIRC6, TSLIG3C, KLHDC8A,
SEC31A, PRELID1, APOC4, DZIP1, OTUD7B, AXDND1, FSTL3, PC, LCN15, EMC7, IGDCC3, RSRC2, MTOR, F10, SUSD6, FZR1, FAM228B, GLDC, RNF220, EEF2K, ITGB3BP, ZNF517, NOSIP, VILL, GLIPR1L1,
MYSM1, BTBD16, PHTF1, DUSP12, WRNIP1, FANCI, ISLR2, ARFGEF2, HIGD2A, FLT3LG, ATG9A, ZNF791, ZMYND8, HAGH, MANBA, CASZ1, SETD9, NCOA4, COBLL1, SLC38A10, XRCC5, MYOCOS, MIA2, PPP1R7, ALDH1A2,
SLC35G2, CCDC12, CDC42EP2, CASP2, SUN3, EFL1, TUT7, GPD1, KYAT1, RPS20, ALKBH4, RMDN2, LCK, TRIM41, NAT9, ZNF280A, LOX, MCF2L2, GRM2, GABPA, PPP2R3B, SPOP, CEP41, PROZ, RANBP10,
RNF166, WBP1L, SAFB, IFT140, EFCAB13, MAEA, SMPD1, CEP55, KIF17, CMTM7, HSF2BP, ZNF664, GSTM4, RAB11A, LRRC36, ANXA11, HCLS1, ZC3H7B, CENPH, STRADB, ASIC1, USP6NL, PDXK, PACS1, CCDC157,
GVQW3, ALDH9A1, CYREN, SIX1, CCNE1, SLC38A3, FXR1, CCDC66, GRB7, ZFP36L1, SPATC1L, IKZF2, UEVLD, GLUL, SLC60A1, C9orf85, SBNO1, GFAP, SLC7A6OS, LHX3, TMEM208, ATP2B1, TUBA4A, FGFR2, COX20,
SHQ1, COQ10A, TRIB3, PMP22, BAIAP2, ABCC4, HCAR3, ZBTB41, USP8, CREBBP, CRTC1, BORCS7, STK11, HRCT1, SERPINC1, MAPK6, SLC60A2, BCR, FBXL4, IGDCC4, CLK4, LTBP1, TMEM62, ELAVL1, ELOVL1,
CACNB3, BOD1L1, SPRING, MINDY2, TBC1D24, RCC2, PICALM, BCL6, KDM5A, STK3, KIN, SLC66A1, MIGA1, CA12, HIC1, KRCC1, INCA1, PRPF31, HNRNPUL1, PER3, SLC49A4, NUDT17, YIPF4, LTAP1, SCN4A,
APPBP2, TBC1D9, EIF2AK4, RNPEP, MMP19, BORCS5, FKTN, TMEM182, PNMT, SELENOP, METTL15, TMEM181, HMGA1, NAGLU, SPATA2, CLDN14, EIF3H, PDE6D, FAM220A, SUGP2, NSUN6, UCK2, SH3BGR, TNRC18, LRPPRC,
ZNF615, TAF5L, PURG, OLFML3, KATNIP, DLG1, ZFYVE9, R3HCC1L, TXLNA, TRIM40, TBC1D5, NOM1, FDX1, LDLR, ADGRG6, CLSPN, HSP90B1, KANK2, CPSF2, IARS1, NHSL1, SRGAP2C, DOP1A, GTF2A2, SLC36A1,
MMP17, TAF13, CIZ1, ZNF780A, ETV4, BTRC, RPLP1, LAMP3, TPD52L2, GCN1, CPVL, MRPS5, SMG7, CTNNB1, LRRC75B, KIF21B, NRSN2, ARHGEF16, PTGES3L, ACSM2B, CACNA2D4, CGN, SUN2, BCAR3, CDC27,
MCM2, ABI1, CBLN3, CGGBP1, TRUB2, CDPF1, AJUBA, BAD, CENPP, TM4SF5, PHOSPHO1, TACR2, ETFB, CDC42EP3, SMYD5, SGSM2, HNF4A, HEATR5A, RARRES2, ZNF92, B4GALT4, ACYP1, CSNK1D, TBL1Y, MLLT6,
CHMP6, HACL2, EEF1AKMT4-ECE2, YME1L1, ABR, RAPGEF3, SMYD3, CAVIN2, PROX1, IST1, LRIG2, CSF3R, ANKRD44, HPR, CEACAM20, SLC25A42, DDC, MAB21L4, GOT1, MYO5C, RBM19, P4HTM, ELSPBP1, SRP72, BCO2,
SACK1A, MVB12B, FAM110C, GSDMB, TMEM121, CEPT1, JAK1, SEC11C, EP400

Transcription factor: NR2F6 (nuclear receptor subfamily 2 group F member 6)
